GO term: cell activation involved in immune response
Species: Homo sapiens
Database: Gene Ontology annotations
Description: A change in the morphology or behavior of a cell resulting from exposure to an activating factor such as a cellular or soluble ligand, leading to the initiation or perpetuation of an immune response.
Identifier: GO:0002263
Parent terms: is a cell activation; is a immune effector process; part of immune response
Child terms with annotated genes: endothelial cell activation involved in immune response (1); astrocyte activation involved in immune response (4); leukocyte activation involved in immune response (176)
Aspect: biological process
Evidence codes: IMP mutant phenotype

Genes annotated directly (1):
- GBF1 (golgi brefeldin A resistant guanine nucleotide exchange factor 1): involved in, IMP PMID:22573891

Further genes annotated to more specific terms (180):
ADAM10, ANXA3, APP, BATF, BTK, CBL, CCL3, CCR6, CD180, CD19, CD1C, CD244, CD40LG, CD74, CDH17, CHGA, CLNK, CORO1A, CRACR2A, CX3CR1, DLL1, DNASE1, DNASE1L3, DOCK10, DOCK11,
DOCK2, DYSF, EIF2AK4, ENPP3, ENTPD7, EOMES, EXOSC3, EXOSC6, F2RL1, FCER1A, FCER1G, FCGR2B, FCGR3A, GAPT, GATA3, GNAI1, GNAQ, GPR15LG, GPR183, GRN, GRP, HAVCR2, HMGB1, HSPD1, ICAM1,
IFI35, IFNA10, IFNA14, IFNA16, IFNA17, IFNA2, IFNA21, IFNA4, IFNA5, IFNA6, IFNA7, IFNA8, IFNB1, IFNE, IFNG, IFNK, IFNW1, IGHE, IL10, IL12B, IL18, IL18R1, IL18RAP, IL1B, IL1R1,
IL1RAP, IL2, IL21, IL33, IL40, IL6, IL6R, IL6ST, IRF4, IRF8, ITGAL, JAK1, JMJD1C, KARS1, KIT, KLRF2, KMT2A, LBP, LCP1, LEF1, LFNG, LIG4, LILRA2, LILRB1, LRP1,
LY9, LYN, MDK, MEN1, MFNG, MILR1, MRGPRX2, MSH2, MSH6, MTOR, MYB, NBN, NFKBIZ, NKG7, NMI, NOTCH2, NR4A3, PCYT1A, PHF14, PIK3CD, PIK3CG, PLCG2, PLXNA1, POU2AF1, PSEN1,
PSMA1, PSMA2, PSMA3, PSMA4, PSMA5, PSMA6, PSMA7, PSMB1, PSMB10, PSMB2, PSMB3, PSMB4, PSMB8, PSMB9, PTK2B, PYCARD, RAB44, RAG2, RNF168, RNF8, RORA, RORC, S100A13, SANBR, SBNO2,
SCN11A, SEMA4A, SEMA6D, SH2D1B, SLAMF1, SLAMF6, SLC11A1, SLC18A2, SNAP23, SOCS3, SPI1, SPN, ST3GAL1, STAT3, STAT4, STX11, STXBP2, STXBP3, SYK, TAOK3, TBX21, TCIM, TMEM98, TNF, TNFSF18,
TREM2, TYROBP, VAMP2, VAMP7, VAMP8
